# DG(15:0/0:0/22:5n6)

Organism: Homo sapiens
Source: Harmonizome dataset HMDB Metabolites of Enzymes
Set type: metabolite
Association: protein-metabolite associations by manual literature curation
Measurement: association by literature curation

Genes (108):
AGK, AKAP13, ARAF, ARHGAP29, ARHGAP45, ARHGEF2, ARHGEF28, AWAT1, AWAT2, BRAF, CDC42BPA, CDC42BPB, CDC42BPG, CDIPT, CDS1, CDS2, CEL, CHPT1, CIT, DAGLA, DAGLB, DEF8, DGAT1, DGAT2, DGAT2L6,
DGKA, DGKB, DGKD, DGKE, DGKG, DGKH, DGKI, DGKK, DGKQ, GAL3ST1, GMIP, KSR1, KSR2, LIPC, LIPE, LIPF, LIPG, LPL, MOGAT1, MOGAT2, MOGAT3, MYO9B, PCYT1A, PGS1, PITPNM1,
PLCB1, PLCB2, PLCB3, PLCB4, PLCD1, PLCD3, PLCD4, PLCE1, PLCG1, PLCG2, PLCH1, PLCH2, PLCZ1, PLEKHM1, PLEKHM3, PLPP1, PLPP2, PLPP3, PNLIP, PNLIPRP1, PNLIPRP2, PNLIPRP3, PNPLA2, PNPLA3, PNPLA4,
PRKCA, PRKCB, PRKCD, PRKCE, PRKCG, PRKCH, PRKCI, PRKCQ, PRKCZ, PRKD1, PRKD2, PRKD3, RAF1, RAPGEF2, RASGRP1, RASGRP2, RASGRP4, RASSF1, ROCK1, ROCK2, SGMS1, SGMS2, SLC27A1, STAC3, TNS2,
TRPC3, TRPC6, TRPC7, UNC13A, UNC13B, UNC13C, VAV2, VAV3

Link: http://www.hmdb.ca/metabolites/HMDB56002
